Bmi1 (Bmi1 proto-oncogene, polycomb ring finger)
Mus musculus, TransmiR v3, ChIP-seq

Level 1: binding at a predicted promoter (114):
mmu-mir-297b, mmu-mir-466f-3, mmu-mir-669g, mmu-mir-96, mmu-mir-467a-2, mmu-mir-19b-2, mmu-mir-297a-3, mmu-mir-466p, mmu-mir-467c, mmu-mir-669a-3, mmu-mir-467b, mmu-mir-9718, mmu-mir-467e, mmu-mir-6405, mmu-mir-721, mmu-mir-669p-1, mmu-mir-9-2, mmu-mir-669m-2, mmu-mir-669f, mmu-mir-466b-3, mmu-mir-466b-5, mmu-mir-466e, mmu-mir-466m, mmu-mir-18b, mmu-mir-297a-2,
mmu-mir-19a, mmu-mir-466c-3, mmu-mir-466b-8, mmu-mir-669a-12, mmu-mir-669a-1, mmu-mir-297c, mmu-mir-322, mmu-mir-106a, mmu-mir-15a, mmu-mir-466o, mmu-mir-466c-2, mmu-mir-466b-2, mmu-mir-466d, mmu-mir-669a-8, mmu-mir-503, mmu-mir-669a-2, mmu-mir-3078, mmu-mir-466n, mmu-mir-6402, mmu-mir-669a-4, mmu-mir-466b-7, mmu-mir-3093, mmu-mir-669j, mmu-mir-9-1, mmu-mir-101c,
mmu-mir-466g, mmu-mir-467a-9, mmu-mir-669a-7, mmu-mir-466b-1, mmu-mir-8104, mmu-mir-3063, mmu-mir-467a-10, mmu-mir-20b, mmu-mir-669l, mmu-mir-6236, mmu-mir-6387, mmu-mir-5129, mmu-mir-183, mmu-mir-467a-1, mmu-mir-690, mmu-mir-92a-1, mmu-mir-124-1, mmu-mir-669k, mmu-mir-669d, mmu-mir-669e, mmu-mir-669d-2, mmu-mir-19b-1, mmu-mir-351, mmu-mir-466c-1, mmu-mir-467a-8,
mmu-mir-669b, mmu-mir-297a-4, mmu-mir-467a-7, mmu-mir-92a-2, mmu-mir-763, mmu-mir-196b, mmu-mir-182, mmu-mir-196a-1, mmu-mir-363, mmu-mir-466l, mmu-mir-669a-10, mmu-mir-669i, mmu-mir-466b-4, mmu-mir-669c, mmu-mir-669p-2, mmu-mir-466a, mmu-mir-466f-2, mmu-mir-17, mmu-mir-467a-3, mmu-mir-467a-6, mmu-mir-20a, mmu-mir-669o, mmu-mir-10a, mmu-mir-467a-4, mmu-mir-669a-9,
mmu-mir-18a, mmu-mir-9b-1, mmu-mir-669a-11, mmu-mir-5120, mmu-mir-467a-5, mmu-mir-466f-1, mmu-mir-669h, mmu-mir-466h, mmu-mir-467d, mmu-mir-16-1, mmu-mir-669a-6, mmu-mir-669a-5, mmu-mir-669m-1, mmu-mir-466b-6

Level 2: binding at a promoter supported by high-throughput data (1):
- mmu-mir-196a-2
